Organism: Homo sapiens
Source: miEAA, miRBase Seed family mature

microRNAs (1):
- hsa-miR-6865-3p

microRNA set: CACCCUC
